fibrosarcoma
Homo sapiens, Harmonizome dataset GeneRIF Biological Term Annotations

Set type: biological term
Association: gene-biological term associations from literature-supported statements describing functions of genes
Measurement: association by literature curation

Genes (40):
AGER, ARFIP1, BCL2L1, CD9, CDKN2A, CMA1, CREB3L1, CREB3L2, ENPP2, EWSR1, F3, FUS, HDAC6, HIF1A, HMMR, ICAM1, IDH1, IL6, KDR, KIT, MAPK1, MAPK3, MMP2, MMP3, MMP9,
MUC4, NRP1, PDGFRA, PPARG, PTK2, RECK, SDC2, SLC26A2, SLIT2, SMAD2, TFPI2, TGFB2, TNF, TP53, TPSAB1
